Compound: AT 1001
Species: Homo sapiens
Database: Probes & Drugs

Targets (15):
- CHRNB2 (cholinergic receptor nicotinic beta 2 subunit): biochemical pActivity 6.42; cellular pActivity 6.32
- HTR3E (5-hydroxytryptamine receptor 3E): biochemical pActivity 6.22
- SIGMAR1 (sigma receptor chaperone 1): biochemical pActivity 7.08
- HTR3B (5-hydroxytryptamine receptor 3B): biochemical pActivity 6.22
- TMEM97 (transmembrane protein 97): biochemical pActivity 6.38
- CHRNB4 (cholinergic receptor nicotinic beta 4 subunit): biochemical pActivity 8.05; cellular pActivity 8.58
- HTR3A (5-hydroxytryptamine receptor 3A): biochemical pActivity 6.22
- HRH1 (histamine receptor H1): biochemical pActivity 6.7
- CHRM4 (cholinergic receptor muscarinic 4): biochemical pActivity 6.18
- CHRNA7 (cholinergic receptor nicotinic alpha 7 subunit): biochemical pActivity 6.66; cellular pActivity 6.65
- CHRNA3 (cholinergic receptor nicotinic alpha 3 subunit): biochemical pActivity 8.05; cellular pActivity 8.58
- CHRNA4 (cholinergic receptor nicotinic alpha 4 subunit): biochemical pActivity 6.42; cellular pActivity 6.32
- HTR3D (5-hydroxytryptamine receptor 3D): biochemical pActivity 6.22
- CHRM5 (cholinergic receptor muscarinic 5): biochemical pActivity 6.49
- HTR3C (5-hydroxytryptamine receptor 3C): biochemical pActivity 6.22
